# metalloendopeptidase activity

Organism: Homo sapiens
Source: Gene Ontology annotations
Aspect: molecular function
Evidence codes: EXP inferred from experiment; IBA biological aspect of ancestor; IDA direct assay; IEA electronic annotation; IMP mutant phenotype; ISS sequence or structural similarity; NAS non-traceable author statement; TAS traceable author statement

Catalysis of the hydrolysis of internal, alpha-peptide bonds in a polypeptide chain by a mechanism in which water acts as a nucleophile, one or two metal ions hold the water molecule in place, and charged amino acid side chains are ligands for the metal ions.

Genes annotated directly (58):
- TRABD2A (TraB domain containing 2A): enables, IDA PMID:22726442; IBA; ISS (has input WNT3A; part of negative regulation of Wnt signaling pathway; has input WNT5A; part of negative regulation of Wnt signaling pathway) PMID:22726442
- MMP9 (matrix metallopeptidase 9): enables, EXP PMID:1480034; IDA PMID:16192646; IDA (has input CNGA3; has input CNGA1) PMID:24164424; IDA PMID:2551898; 5 more
- MMP17 (matrix metallopeptidase 17): enables, TAS PMID:8640782; IEA; IBA
- MMP19 (matrix metallopeptidase 19): enables, EXP PMID:10809722; TAS; IEA; IBA
- OMA1 (OMA1 zinc metallopeptidase): enables, IMP PMID:20038677; IDA PMID:25275009; IDA PMID:32132706; IDA PMID:32132707; 3 more
- ECE1 (endothelin converting enzyme 1): enables, EXP PMID:37835445; TAS; IEA; IBA; 1 more
- ADAM9 (ADAM metallopeptidase domain 9): enables, IDA (has input APP; part of amyloid precursor protein catabolic process) PMID:12054541; IMP PMID:22480688; IDA (has input INS) PMID:9920899; IEA; 1 more
- SPRTN (SprT-like N-terminal domain): enables, IDA PMID:27852435; IDA PMID:27871365; IDA PMID:27871366; IDA PMID:32649882; 4 more
- MBTPS2 (membrane bound transcription factor peptidase, site 2): enables, EXP PMID:11163209; TAS PMID:9659902; IEA; IBA
- PITRM1 (pitrilysin metallopeptidase 1): enables, IDA PMID:10360838; IMP PMID:16849325; IDA PMID:19196155; IMP PMID:24931469; 1 more
- MMP28 (matrix metallopeptidase 28): enables, TAS PMID:11121398; TAS PMID:11255011; IEA; IBA
- ADAM33 (ADAM metallopeptidase domain 33): enables, NAS PMID:11814695; IEA; IBA
- PAPPA (pappalysin 1): enables, EXP PMID:11513734; TAS; IBA; IEA
- MMP20 (matrix metallopeptidase 20): enables, IDA PMID:9398237; TAS PMID:9398237; IEA; IBA
- ADAMTS12 (ADAM metallopeptidase with thrombospondin type 1 motif 12): enables, IDA PMID:16611630; IDA PMID:17895370; IDA (has input COMP; has input A2M) PMID:18485748; IEA; 1 more
- AFG3L2 (AFG3 like matrix AAA peptidase subunit 2): enables, IDA PMID:19748354; IDA PMID:22354088; IDA (part of regulation of calcium import into the mitochondrion; has input SMDT1; directly negatively regulates protein-macromolecule adaptor activity) PMID:27642048; IDA (has input SMDT1; part of regulation of calcium import into the mitochondrion; part of protein catabolic process) PMID:28396416; 8 more
- MMP1 (matrix metallopeptidase 1): enables, EXP PMID:1645757; EXP PMID:16807369; EXP PMID:2153297; EXP PMID:2557822; 5 more
- MMP14 (matrix metallopeptidase 14): enables, IDA (has input GFRAL) PMID:35177851; IDA PMID:8015608; TAS PMID:8015608; TAS; 3 more
- SPG7 (SPG7 matrix AAA peptidase subunit, paraplegin): enables, IDA PMID:11549317; IDA (has input SMDT1; part of regulation of calcium import into the mitochondrion; part of protein catabolic process) PMID:28396416; IDA (has input MCU; part of protein catabolic process; part of regulation of calcium import into the mitochondrion) PMID:31097542; IDA (has input SMDT1; part of protein catabolic process; part of regulation of calcium import into the mitochondrion) PMID:31097542; 2 more
- ACE (angiotensin I converting enzyme): enables, IDA (has input TAC1; part of substance P catabolic process) PMID:6208535; IDA (has input NTS; part of hormone catabolic process) PMID:6208535; IDA (has input GNRH1; part of hormone metabolic process) PMID:7683654
- YME1L1 (YME1 like 1 ATPase): enables, IEA; ISS (part of mitochondrial inner membrane fusion; occurs in mitochondrial inner membrane; has input OMA1)
- MMP3 (matrix metallopeptidase 3): enables, EXP PMID:1371271; EXP PMID:21330369; TAS PMID:3360803; TAS; 2 more
- MIPEP (mitochondrial intermediate peptidase): enables, TAS PMID:9073519; IEA; IBA
- ADAMTS9 (ADAM metallopeptidase with thrombospondin type 1 motif 9): enables, IDA PMID:37169079; IEA; IBA
- THOP1 (thimet oligopeptidase 1): enables, TAS PMID:7639763; TAS; IEA; IBA
- PAPPA2 (pappalysin 2): enables, EXP PMID:11513734; TAS; IBA; IEA
- ADAMTS1 (ADAM metallopeptidase with thrombospondin type 1 motif 1): enables, IDA PMID:11278559; IDA PMID:25122765; IEA; IBA
- ADAMTS4 (ADAM metallopeptidase with thrombospondin type 1 motif 4): enables, IDA (part of proteoglycan catabolic process; occurs in extracellular region) PMID:14744861; TAS; IEA; IBA
- PHEX (phosphate regulating endopeptidase X-linked): enables, TAS PMID:9593714; IEA; IBA
- MMP24 (matrix metallopeptidase 24): enables, TAS PMID:10363975; IEA; ISS; IBA
- MMP11 (matrix metallopeptidase 11): enables, TAS PMID:7746327; TAS; IEA; IBA
- EEF1AKMT4-ECE2 (EEF1AKMT4-ECE2 readthrough): enables, IEA; ISS; IBA
- ADAMTS13 (ADAM metallopeptidase with thrombospondin type 1 motif 13): enables, EXP PMID:12775718; EXP PMID:18983500; EXP PMID:20605782; EXP PMID:31439947; 4 more
- KEL (Kell metallo-endopeptidase (Kell blood group)): enables, IDA PMID:15769748; IEA; IBA
- MMP2 (matrix metallopeptidase 2): enables, TAS PMID:2834383; IDA PMID:9171346; TAS; IEA; 1 more
- MMP23B (matrix metallopeptidase 23B): enables, NAS PMID:9740677; IDA PMID:9988691; IEA; IBA
- ADAMTS3 (ADAM metallopeptidase with thrombospondin type 1 motif 3): enables, NAS PMID:11812023; TAS; IEA; IBA
- ADAM17 (ADAM metallopeptidase domain 17): enables, IDA (has input KIT) PMID:14625290; IDA (has input GP5; occurs in platelet) PMID:15691827; IDA (has input TNF) PMID:17010968; IDA (has input TNF; part of positive regulation of tumor necrosis factor production) PMID:18355445; 10 more
- ADAMTS2 (ADAM metallopeptidase with thrombospondin type 1 motif 2): enables, TAS PMID:10417273; TAS; IEA; IBA
- ADAMTS7 (ADAM metallopeptidase with thrombospondin type 1 motif 7): enables, IDA (has input COMP; has input A2M) PMID:18485748; IEA; IBA
- MMP10 (matrix metallopeptidase 10): enables, TAS PMID:2844164; TAS; IEA; IBA
- MMP16 (matrix metallopeptidase 16): enables, IDA PMID:27229514; TAS PMID:7559440; IEA; IBA
- ECE2 (endothelin converting enzyme 2): enables, IDA PMID:11718899; EXP PMID:12560336; TAS; IEA; 1 more
- NRDC (nardilysin convertase): enables, NAS PMID:9581555; IEA; IBA
- ADAM10 (ADAM metallopeptidase domain 10): enables, IDA (has input TNF; part of positive regulation of tumor necrosis factor production) PMID:18355445; IDA (has input MICA; has input ULBP2) PMID:18676862; IMP PMID:19114711; IMP PMID:28164773; 6 more
- PMPCA (peptidase, mitochondrial processing subunit alpha): contributes to, IDA (part of mitochondrial protein processing; occurs in mitochondrial matrix; has input STARD7) PMID:29301859 | enables, IEA
- ADAMTS20 (ADAM metallopeptidase with thrombospondin type 1 motif 20): enables, IEA; ISS; IBA
- ADAM19 (ADAM metallopeptidase domain 19): enables, IMP PMID:11162584; IMP (has input APP; part of amyloid precursor protein catabolic process) PMID:17112471; IEA; IBA
- MMP7 (matrix metallopeptidase 7): enables, TAS PMID:1497627; TAS; IEA; IBA
- TRABD2B (TraB domain containing 2B): enables, IDA PMID:22726442; IDA (has input WNT3A; part of negative regulation of Wnt signaling pathway; has input WNT5A; part of negative regulation of Wnt signaling pathway) PMID:22726442; IBA
- PMPCB (peptidase, mitochondrial processing subunit beta): contributes to, IDA (part of mitochondrial protein processing; occurs in mitochondrial matrix; has input STARD7) PMID:29301859 | enables, IDA PMID:22354088; TAS; IEA; IBA
- ADAMTS5 (ADAM metallopeptidase with thrombospondin type 1 motif 5): enables, IDA PMID:25122765; IDA PMID:26668318; TAS; IEA; 1 more
- MMP13 (matrix metallopeptidase 13): enables, IDA PMID:8576151; TAS PMID:8609233; IDA PMID:9065415; TAS; 2 more
- MMP15 (matrix metallopeptidase 15): enables, TAS PMID:7649159; TAS; IEA; IBA
- MME (membrane metalloendopeptidase): enables, IDA (has input AGT; has input AGT; has input AGT) PMID:15283675; IMP PMID:2521388; IDA PMID:27588448; IDA (has input TAC1; part of substance P catabolic process) PMID:6208535; 6 more
- IDE (insulin degrading enzyme): enables, TAS (has input INS; has input GCG; has input APP; has input APP) PMID:10684867; IDA (has input GCG; has input APP) PMID:17051221; IDA PMID:17613531; EXP PMID:18986166; 9 more
- ADAMDEC1 (ADAM like decysin 1): enables, NAS PMID:12037602; NAS PMID:9271581; IEA; IBA
- MMP12 (matrix metallopeptidase 12): enables, IMP PMID:19932771; IDA PMID:24784232; TAS PMID:8226919; TAS; 2 more

Genes annotated directly: enables, IEA (5):
LMLN UQCRC2 CIROP YBEY ATP23

Genes annotated directly: enables, TAS (6):
- KLK7 (kallikrein related peptidase 7)
- CLCA2 (chloride channel accessory 2)
- PRSS2 (serine protease 2)
- CLCA1 (chloride channel accessory 1)
- CLCA4 (chloride channel accessory 4)
- TMPRSS6 (transmembrane serine protease 6)

Genes annotated directly: enables, IEA; IBA (34):
ADAM11, ADAM12, ADAM18, ADAM2, ADAM20, ADAM21, ADAM22, ADAM23, ADAM28, ADAM29, ADAM30, ADAM32, ADAM7, ADAM8, ADAMTS10, ADAMTS15, ADAMTS16, ADAMTS17, ADAMTS18, ADAMTS19, ADAMTS6, ADAMTS8, ASTL, ECEL1, MEP1A,
MEP1B, MMEL1, MMP21, MMP25, MMP26, MMP27, RCE1, TLL2, ZMPSTE24

Genes annotated directly: enables, TAS; IEA; IBA (6):
TLL1, MMP8, NLN, ADAM15, BMP1, ADAMTS14

Shown not to apply (1):
- ADAMTSL2 (ADAMTS like 2): enables, IBA

Complexes and other annotated entities (1):
- Mitochondrial processing peptidase complex: enables, NAS PMID:32443488

Identifier: GO:0004222
Parent terms: is a endopeptidase activity; is a metallopeptidase activity
